biliverdin reductase (NAD(P)+) activity (GO:0004074)
Homo sapiens, miEAA, GO Annotations indirect mature

microRNAs (13):
- hsa-miR-6743-5p
- hsa-miR-26b-5p
- hsa-miR-6849-5p
- hsa-miR-6836-3p
- hsa-miR-3152-5p
- hsa-miR-4688
- hsa-miR-17-5p
- hsa-miR-3681-5p
- hsa-miR-127-5p
- hsa-miR-2682-3p
- hsa-miR-6781-3p
- hsa-miR-6080
- hsa-miR-3138
